1,7-dimethylxanthine
Homo sapiens, Harmonizome dataset CTD Gene-Chemical Interactions

A dimethylxanthine having the two methyl groups located at positions 1 and 7. It is a metabolite of caffeine and theobromine in animals. (Chemical Entities of Biological Interest Ontology, CHEBI_25858)

Link: http://ctdbase.org/detail.go?type=chem&acc=C021183
Set type: chemical
Association: gene-chemical associations by manual literature curation
Measurement: association by literature curation

Genes (7):
TNF, MPO, CYP1A2, APCS, HSD11B2, CYP2A6, IL6
